hydrophobic
Homo sapiens, Harmonizome dataset Phosphosite Textmining Biological Term Annotations

Set type: biological term
Association: protein-biological term associations by occurrence of biological term in abstracts of publications describing phosphosite on protein
Measurement: association by text-mining

Genes (146):
AKT1, AKT1S1, ANXA2, APC, AQP2, ARAP3, ATF4, ATM, ATP4A, BAD, BAK1, BCAR1, BMAL1, BRCA1, BUB1B, CALM1, CASR, CCNB1, CD247, CD3G, CD4, CDC25C, CDH1, CDK1, CDK7,
CDKN1B, CENPT, CREB1, CTDP1, DDR1, DPM1, EEF2, EIF4EBP1, ELK1, EPOR, EXOSC9, EZR, F3, FAS, FOXO1, FOXO3, FOXO4, G6PC1, GRB10, GRIN1, GSK3A, GSK3B, GYS1, H1-2, H2AX,
H2BC3, H3C1, HIF1A, HSP90AA1, HSPB1, HTT, IFNAR1, IL1A, IRAK4, JAK1, JUN, KCND2, KCNMA1, KRAS, LATS1, LIMK2, MAP2K3, MAP3K3, MAP3K7, MAPK1, MAPK3, MAPKAP1, MAPKAPK2, MDM2, MPIG6B,
MRE11, MTOR, NBN, NDRG1, NFE2L2, NFKBIA, NFKBIB, NFKBIE, NOP58, NOS3, PIAS1, PIP5K1C, PITPNC1, PKMYT1, PKN2, PLA2G4A, PLIN1, PLN, PML, PPARG, PPP1R14A, PPP1R3F, PRKAA1, PRKAA2, PRKACA,
PRKCA, PRKCB, PRKCD, PRKCE, PRKCG, PRKCI, PRKCQ, PRKCZ, PRL, PTK2, PYGB, PYGM, RACK1, RAD17, RAD9A, RAF1, RASSF1, RBL2, RICTOR, RND3, ROCK2, RPS6, RPS6KA3, RPS6KA5, RPS6KB1,
RPS6KB2, RPTOR, SF1, SGK1, SGK3, SLC12A2, SNCB, SPACA1, SRC, STAT1, STATH, STING1, STK38, STK38L, STK39, TERT, TOP2A, TP53, VASP, VCL, WRN
